basolateral nucleus (basal nucleus)
Homo sapiens, Harmonizome dataset Allen Brain Atlas Prenatal Human Brain Tissue Gene Expression Profiles

Set type: tissue
Association: gene-tissue associations by differential expression of gene across tissues
Measurement: gene expression by microarray

High expression (575):
HIF1A, NUDT11, TACR2, ADAMTS3, CYB5R2, ST3GAL6, TEX55, PCDH19, EPHA5, P2RY8, PCDH15, ANKRD19P, KLHL31, NR2F2, ABHD17C, IL1RAPL2, SLC24A4, GRB14, KLK7, TRIM32, OR10Q1, SMIM13, DMBT1, CHL1, ETV1,
TJP3, ADAMDEC1, INTS13, ENC1, CRIP3, NAALAD2, ZNF215, DENND10, IFIT5, KRT35, FLJ22184, RAD9B, FLJ40288, PFKFB2, ZHX1, RAMP2, NECAB1, ARMC10P1, CPE, TRAPPC10, SLC25A36, LANCL2, DRD2, TFAP2D, C6orf141,
RASAL1, GTF2F2, RSU1, ZBTB8A, NXNL1, WSCD2, SH2D2A, OTUD1, PWWP3B, NRCAM, VWC2, LOC284837, ATOH7, SV2B, CFAP97, ARHGEF28, ANOS1, ARRDC2, ERO1A, AHRR, RADIL, STX11, PRAMEF7, TRIM43, TCFL5,
PSTPIP2, IGSF10, KSR1, ADAM21, SLC51B, SGCG, RIN1, TUBA1B, ARHGAP18, ZFP1, OSBPL9, LRP12, LOC100132240, PIWIL4, AK5, PLCB1, STRN3, RPA4, CXCL5, NR2F1-AS1, EML5, ARMC10, PCDH20, OR1F1, TRIM14,
IFNL2, RAMP2-AS1, PLAAT5, AKAP14, USP32, MYRF, LPCAT2, PAPPA, ADGRG2, OPRM1, EFCAB5, MST1, TREH, SLC22A16, TRPA1, AMN1, ACTR3C, PTGER3, LMX1A, TBC1D12, BRDT, ST6GAL2, MST1P2, CD300A, ADAMTS20,
PUS7L, KCNU1, PTPRU, PCDHAC1, RASGRF2, FOXO1, KRTAP10-12, CMBL, PGLYRP4, CNTNAP2, MEIOC, KCTD8, TLR2, DNAJC5G, MARCHF1, DNAJC12, KCNK17, FIGN, MYH8, SAMD3, ITIH3, PAGE4, TM9SF3, TERF1, SNX16,
PRKCB, ZNF181, GLYATL1P4, USP32P2, TSPO2, PLP1, KCNK6, SECTM1, RAPGEF6, MAPK8IP3, PTER, RABEP1, ABCA17P, GSTT2, MUC3B, OR4D9, SLC45A2, KLHL2, NEXMIF, KCND1, DCD, TFR2, ZXDA, RGS4, C14orf132,
C2CD4A, YPLR6490, SERINC1, USP6, C1QL3, USP18, USP41P, EPCIP, WDR17, ANKDD1A, GOLGA6C, HMGCR, GCLC, DACH2, ERLEC1P1, KCTD21, AMZ2P1, LINC03042, BTN3A3, GPAT2, ADGRB3, SOCS5, NBPF22P, ADGRG5, NR5A2,
WSB2, PKD1L2, BARX1, OR3A1, NPFFR2, PRDM10, KRTAP8-1, ANKRD33, KRT28, PTPRR, TSPAN13, LINC00029, ADGRL2, RNF175, TBC1D4, RRAS2, FAM13C, RPS4Y2, ARMC1, TLCD4, DMXL2, STAB2, PSD3, NHERF2, ZFPM2,
ISG15, GPR68, PGPEP1L, EPS8L1, ESR1, FOXJ3, OR4A47, ABHD10, BTBD18, APAF1, C12orf71, KCNT2, GREM2, ST6GALNAC6, OR2J2, LINC00852, FOXB2, BAALC, THEMIS, AADAT, CHRNE, TSPYL6, CUL5, ACVR2A, POSTN,
SLC35E3, MTSS1, REV3L, WDR44, IL10RA, MORC3, ZNF548, PCDH7, VN1R5, GPR139, ANKRA2, COG6, DNAJB4, KRTAP4-12, VSTM2A, EFHB, ARMCX5, LIN7A, PDE1A, FCRLB, B4GALT2, DMRT1, ANKRD46, PPAT, KCNS1,
GRIA2, EEF2K, KIF25, ATG5, PIGF, STEAP1, ITGA8, LOC729680, C2orf80, FUT2, HSD11B1, TNNT1, STMND1, BTBD9, NDFIP2, SYT9, MST1L, ANGPT1, SERHL2, PRLR, CYP2J2, NRG4, TBL1Y, CAMK2D, MTFR1,
L3MBTL3, TRIM2, SNX18, SGPP1, SHC1, KRTAP10-2, ZNF132, SCAND3, MSR1, UBXN8, BPNT2, DCLK3, ANO5, PGLYRP1, CYP2C8, LTB4R2, UBE2K, IPCEF1, SLITRK1, XPNPEP1, FAM151B, IL13RA2, DMGDH, C1orf53, ADAMTS18,
PLCXD3, WRNIP1, CADPS, RGS9BP, RB1CC1, TARM1, CREG2, RPGRIP1L, GJD3, SLITRK3, CIPC, GPR37, NHS, SILC1, CCNO, BTBD16, CHRNB4, HPS3, CHRNA5, LRRC37A6P, HOXB13, TBL1X, LY6G6C, CLDN22, UPRT,
BRINP1, OR9G1, SLC60A1, TMPRSS6, ARL9, PTGES, SNX4, TASOR, IL5RA, VAT1L, GPR32, RGS17, TKTL2, SLC35A1, AOX1, SPMIP8, GLRA3, ALG6, LYRM7, RNF32, CDH9, SYT4, SOCS3, NME5, CRY1,
PRKCQ, TEDC2, IFT70A, SLC30A3, ADAM29, FLT3, LIN7C, LCN6, DCK, SPRR1A, ALOX12, SEC14L5, CRYGD, CACNA1G, CRYBG2, RELCH, NR2F1, BHLHE22, RNF14, OR6M1, GPR78, SMTNL2, RETREG1, FGF22, AKAP6,
NFE2L3P2, MSANTD2, NOL4, LOC100286946, OAS1, GLO1, HDAC4, CPEB2, FLRT3, CXCR1, ACTRT3, SYTL4, BCHE, CLIC2, SYNJ2, FAM9B, PRIMPOL, ASPH, MEIOB, PTGER4, SECISBP2L, ARL6, GPR150, TRMT1L, TRUB1,
LOC613038, FGF10, SMTNL1, TULP4, PCK2, KLHL40, CPLX4, CMAS, SCN5A, MIR7-3HG, TRIM62, ZMIZ1, HSPG2, CDRT15P3, LOC100133211, UBQLN2, SCN3A, TOMM70, JAK2, ACSL4, SGCD, TBC1D28, FNDC1, CHN2, ADH1A,
CCDC6, RNF2, GUSBP5, NUDT3, TARBP2, STARD8, PBX4, RPSAP15, SPINK1, WNT10B, NORAD, WWOX, ZNF182, RBBP8NL, IYD, LOC100288233, ADGRL3, GATA4, PAQR9, PKD1P1, TRPV5, OPN1SW, PPP2R3C, PLEKHA1, SNX8,
KIFC2, DPYD, KRTAP21-1, LOC644135, SPEF2, MMD, NCAM2, CFD, EPN1, ALPP, MSMO1, ABCA13, LYPD1, GNA14, TTC27, NT5C3A, BMS1P12, ZDHHC2, PANK3, C5orf47, SHQ1, SYNDIG1, FBXL21P, OLIG3, HSF4,
OR4D2, CCND3, LOC100289290, IL34, RAB15, NPTN, NXPE1, FAM181A, LOC400553, ABCG8, OR13A1, RBAKDN, M1AP, MSL1, TCL6, TATDN2, EIF1AX, NAP1L3, MAP7, B3GALNT1, BTBD1, SRSF8, KRTAP10-6, SLC34A1, CYP2A13,
PCDHGA9, DYNC2LI1, STX19, ZNF185, ACTL9, WFDC5, CYP2W1, OSTM1, ALKAL2, LAMP3, TMEM72, UCN3, CASK, RYR2, LOC100289060, LDHC, DUSP9, ASCL4, DNM1L, CMPK1, ARL5A, KLK14, PSMA8, LOC440895, KANK3,
CETN4P, RNF215, MMP10, RBSN, USH1G, DYDC2, UEVLD, LOC100131315, ACOT12, ASB16, MSTN, FBXO40, ANKRD33B, CYP2R1, SLC30A9, ADI1, MAB21L3, PCDHB14, SPATA1, RUFY3, NUDT12, FTH1P20, ZNF578, FCGR3B, LYST

Low expression (713):
PPP1R35, NDUFV3, ETHE1, ORMDL2, ZSWIM7, CSTB, NEURL2, HEXA, COG2, MTRFR, MIEF1, HIGD2A, TMEM223, RBKS, PLP2, KIF13B, HYPK, TMEM80, EIF2B2, CPPED1, TMEM147, RUFY1, COMMD1, NDUFB10, ADSL,
RCE1, GTF2I, NRM, NDUFS6, TMEM115, FLII, SLC33A2, IK, KRTCAP2, ZNF629, DGLUCY, EMC3, BRAP, ATRAID, NDUFS3, MRPS18B, PDPR, DHRS7B, TMEM25, DDRGK1, NDUFAF3, SEC11A, C11orf68, POLR2J4, HSF1,
GPKOW, ATP5PD, DPF2, F8A1, KCTD20, C8orf82, GADD45B, DANCR, SLC9A3, TMEM11, VKORC1, RAB9BP1, SP2, BFAR, LRRC37A4P, URGCP, POLR2J, ID3, NR1H3, RBPJP6, ARL6IP4, PRXL2A, MRPS28, HDAC8, IFT25,
TRAPPC6A, NTPCR, NOL7, PSMB6, TIMMDC1, PDCL3, CDK11B, CFLAR, TRMT112, SUPT3H, IRF2BP2, EIF4E2, PCNX1, ZSCAN20, ECRG4, PFDN6, ZNRD2, TICAM1, EIF1, DHX8, WDR18, COQ4, SLC71A3P, MRPS24, CPNE1,
UBE2L3, ACSF3, ZFPL1, GNAI2, CYB5R1, DHRS12, KLHDC8B, GLIPR2, UBL7, AGO2, RALY, EIF1P3, RTF2, ZFTRAF1, GATD3, SDR39U1, GPX4, SCRN2, ST7-AS1, SOCS2, CCDC9, CCDC159, SCAMP2, SOD2, COX8A,
PREB, OMA1, LMAN2, SZT2, PRPF3, CLK3, ARHGEF3, TRAPPC12, TAL2, GBP7, DECR1, ADD1, RTL8A, GABARAP, DCTD, SLCO1B1, PPIB, PLEKHJ1, LRRFIP2, ARL17B, RAMP3, DVL3, C1orf35, MPPED2, EIF3G,
DNMT3A, SELENON, PSMB4, GPATCH3, PARP3, MGMT, NAPRT, NDUFV2, WDR83OS, DHX38, POLR2G, PMS2P10, EDF1, C1orf50, NFATC3, FKBP2, NUDT9, LOC100131510, CCDC127, RAB9A, H2AZ1, KIFBP, ENKD1, ZNFX1, KEAP1,
MICOS10, MTRF1L, NR1H2, GSTK1, PEMT, JMJD6, SLC5A6, LDLRAD4, MIF4GD, CERS1, CUTA, BAG1, GPRC5C, AKAP8L, CFAP298, SMG6, OR12D3, GADD45A, TBX2, SPECC1L, MACROH2A2, SYMPK, MRPL9, NDUFS7, SAMM50,
CIB4, SUGT1, PSME1, PSENEN, RANBP1, SART1, ELAC2, HLA-L, CEL, RPTOR, EPB41L4A, HPS4, KHNYN, CRIP1, SNAP29, TIMM44, ZNF343, NXPH3, SMDT1, XRCC6, DNAJB8, CCDC12, THAP8, CEP131, NFKBIL1,
DYNLT1, RIC8A, SLC45A4, MFAP2, CCDC17, H1-2, BBS1, JAGN1, PRDX2, ARHGAP31, MORC2-AS1, CFAP20, OR1C1, PRPF31, PRPF38A, MRPS2, TBC1D16, NEDD9, SNAI3, CSNK2B, NMT1, MAD2L1BP, PSMB7, BLOC1S5, TBC1D22A,
BPHL, PRECSIT, SMIM12, BACE2, PDCD11, VGLL4, EGFL8, EIF6, DCPS, CYC1, DYNLRB1, GNB1, SNRPCP2, MGC45800, CAPZB, CLN8, PSMA7, ATP5F1D, VRK3, MPV17L2, NINL, WDFY2, ALKBH6, IRS1, SSNA1,
MESD, NDUFB4, TFG, LILRA3, TXLNA, FLJ16124, CHD4, PCBP2, SMUG1, ZBTB17, MRPL16, LOC392264, ZNF528, VPS28, SNAPC2, REXO4, EDN1, MRPS9, EMC6, ZBED3, BCL6B, COMMD4, KLHL10, PINX1, PPIP5K1,
ACTMAP, PSMC3, CCDC81, TAS2R4, EPHB6, LOC79160, PELO, LRRC25, BLTP2, TMEM150A, GIGYF2, CIB1, YAE1, PMS2, ATE1, TACO1, PPT2, POLD1, TSPAN31, EML3, NDUFS8, PSMF1, SERF2, MOCS1, CD151,
ECHS1, EP400, CLPTM1, TPH2, PIGG, LOC283788, TMX2, CHMP2A, CCDC22, EXOC7, UBXN7, CA12, TFPT, ADAMTSL2, MRPS17, PTPN21, DDX27, AAMP, ZNF598, EPS15L1, EHD2, FHL2, TRUB2, SRP68, PTPMT1,
PDIA5, SNX1, SLC3A2, POLR2E, MRPL38, CRTC3, RBP7, TFB1M, DMAP1, SNRPC, SLC25A5P1, OXA1L, LOC100287852, SUGT1P1, ZNF609, MGC27382, MRPL53, SOD1, YIPF3, UNKL, SRSF9, FMNL2, POU3F3, DDIT3, SEC61B,
UBE2R2, RAD54L2, RPUSD3, UPF3A, NDUFS2, CBL, KAT5, DCAF7, CNPY2, ABL1, OVCA2, TAB1, C1orf56, NELFE, HARS2, MED11, SCAND1, SCYL1, SLC25A5, GPS2, ZNF395, PMPCA, FXYD5, TMEM9, USP39,
CASP6, FAM43A, TLE3, ANKZF1, PGAM1P8, MTCL1, TMEM31, MIS12, KRT6C, PLEC, LRRC75B, ENPP6, GALNT12, VEGFC, DDX51, RNASEK, EIF2B5, MRPS16, PRKD2, NDUFA3, PSMD11, EZR, NSUN5P2, LOC643438, SYNE3,
TMEM87A, ZYX, PYGO1, LOC493754, ACAD9, DUS2, CASC2, YJU2, TAF3, RMND5B, TIMM13, HK3, EMC4, DMPK, RGS12, FXYD3, ARFGAP2, KANSL1, AVEN, NUDC, CEACAM22P, NME6, CLDN5, GRPEL1, RBM42,
CAPNS1, PUDP, PHRF1, RRN3P2, EPHX1, NTN5, CDIPT, RAC1, ABTB1, AKT2, OR2T27, RBPJ, PLEKHH3, PLCXD1, MCHR2, ARAF, DFFA, SMIM20, ZNF385D, ALG3, PTDSS2, SSH1, FBXW4, LGALS16, STOML2,
CHCHD3, SHLD1, TRAF2, LMNA, GSTO1, DHRS1, KLF3, CHST12, HAUS7, WNT3, ZNF219, ZSCAN25, ZFP91, NFKBIA, CIRBP-AS1, TMEM186, RTCB, PHB2, TTI2, HERPUD1, LRRC31, ZBED1, VPS11, PTP4A3, REPIN1,
UQCRC1, PAAF1, ZNF785, TNFAIP3, ATPAF1, CTDNEP1, OFD1, SMPD1, ZNF576, GSTZ1, IL18RAP, DDX59, COL1A2, RRP1, CTNNBL1, NSUN5P1, NOP10, CTDSP2, SARS2, SLC9A3-OT1, RP9, NLRX1, OAZ2, XKR7, IFT27,
SLIRP-OT1, TLCD3A, INO80D, TOMM40, XRCC1, OSR1, GPS1, MAGED2, SNF8, LYRM9, NDUFA9, DKC1, CD2BP2, SRARP, TYW1B, NDUFA2, TRPC5OS, POLA2, CDK4, C1QTNF9, NUPR1, COL6A1, MRPL27, FOXRED1, DNAJC8,
IDH3B, MAPK1, SLC35A4, LINC00926, ZNF282, CDC37, UNC45B, LURAP1, RPP14, DOCK8-AS1, IFITM3, LOC283683, LOC389842, AGTR1, RAB7A, COX6B1, ZBTB43, ATP5MC2, TBC1D1, SGCB, PCDHGB1, PSMD8, ECI2, TRMT112P6, YIF1A,
KDELR1, KDM4A, LEUTX, EMD, KAT6A, PLXNB2, KRABD2, ID1, ASL, RILPL1, SLC25A20, NIP7, PRMT1, PARVB, FUS, PLIN2, PPP1CA, CS, FASTKD2, CYSLTR2, TCF25, MRPL28, CCS, OR2D2, FEM1A,
PTK2, COX4I1, SMCO4, AKR7L, TMEM201, KYAT1, SNAPIN, OS9, ZNF473, KRT7, MRRF, MINDY1, BGLAP, DIABLO, VCP, C16orf86, CARMIL1, MBD6, FLVCR1, MAGOH, USP21, ARHGEF16, KARS1, ARPIN, PIH1D1,
UBXN6, KRTAP1-4, LOC442113, PFDN1, LOC399900, PAGR1, MRPL14, MED27, COBLL1, CNTRL, CYP27A1, ZNF827, ZNF462, GTF2IP1, BHMT2, GATD1, PSMG2, PMCHL2, VAMP5, PRR14L, GRHPR, OSBPL1A, PKP3, S100PBP, EXOSC10,
LPAR2, FIZ1, BCL11A, TAF8, TEAD4, DNTTIP1, CTSZ, MT1F, WDR83, MGC16142, SEC13, THAP4, SEC61A1, MEGF6, SIK1, BLVRB, HSD17B8, MAST4, LIAS, ONECUT1, RAB8A, KNSTRN, ZSCAN5A, STK10, JMJD1C,
UBXN10, KHSRP, AMIGO3, TMEM41A, DHFR2, OBSL1, PIGL, ZNF200, RTRAF, BROX, RFT1, HUWE1, ARID3B, SLC46A2, LINC00242, PSMC1, LOC100130331, ZSCAN4, UQCC1, ZNF532, YBX3, TMLHE, EIF4H, UPF1, GC,
DTX2P1-UPK3BP1-PMS2P11, USP4, AKR1B1, MYH1, RNA28S5, POU2AF1, ALKBH3, FKBP15, RPUSD2, SORBS3, FASTKD4, NDUFA7, SURF1
